microRNA set: PRDX1
Species: Homo sapiens
Database: miEAA, miRTarBase mature

microRNAs (8):
hsa-miR-100-5p, hsa-miR-1225-3p, hsa-miR-18a-3p, hsa-miR-23b-3p, hsa-miR-375-3p, hsa-miR-484, hsa-miR-510-5p, hsa-miR-7-5p
